Organism: Rattus norvegicus
Source: Rat Genome Database disease ontology annotations
Evidence codes: ISO sequence orthology

Genes annotated directly (1):
- Cyp2c79 (cytochrome P450, family 2, subfamily c, polypeptide 79): ISO from OMIM; ISO from ClinVar PMID:25741868

Disease: Rhabdomyolysis, Cerivastatin-Induced
Identifier: DOID:9002235
Parent terms: is a Rhabdomyolysis
